GO term: oligodendrocyte differentiation
Species: Sus scrofa
Database: Gene Ontology annotations
Description: The process in which a relatively unspecialized cell acquires the specialized features of an oligodendrocyte. An oligodendrocyte is a type of glial cell involved in myelinating the axons of neurons in the central nervous system.
Identifier: GO:0048709
Parent terms: is a glial cell differentiation; part of central nervous system development
Child terms with annotated genes: oligodendrocyte development (16); oligodendrocyte cell fate commitment (1)
Aspect: biological process
Evidence codes: IBA biological aspect of ancestor; IEA electronic annotation; ISS sequence or structural similarity

Genes annotated directly (4):
- PTPRZ1 (protein tyrosine phosphatase receptor type Z1): involved in, IBA
- SHH (sonic hedgehog signaling molecule): involved in, IBA
- SOX10 (SRY-box transcription factor 10): involved in, ISS
- SOX9 (SRY-box transcription factor 9): involved in, IBA

Genes annotated directly: involved in, IEA (5):
NTRK2, OLIG2, SLC8A3, TPPP, VTN

Further genes annotated to more specific terms (14):
A0A8W4FNH7 B4GALT5 B4GALT6 CLU CNTN1 CNTNAP1 EIF2B2 EIF2B5 FA2H GPM6B MAG OLIG1 TENM4 TGFB1
